Organism: Rattus norvegicus
Source: Gene Ontology annotations
Aspect: biological process
Evidence codes: ISO sequence orthology; ISS sequence or structural similarity

Genes annotated directly (3):
- Rtn2 (reticulon 2): acts upstream of or within, ISS; ISO
- Bcr (BCR activator of RhoGEF and GTPase): acts upstream of or within, ISO
- C2cd5 (C2 calcium-dependent domain containing 5): involved in, ISO

Further genes annotated to more specific terms (56):
- Tomm22 (translocase of outer mitochondrial membrane 22)
- Sec61gl4 (SEC61 translocon subunit gamma like 4)
- Hspa5 (heat shock protein family A (Hsp70) member 5)
- Trim37 (tripartite motif-containing 37)
- Dnlz (DNL-type zinc finger)
- Pex16 (peroxisomal biogenesis factor 16)
- Pex39 (peroxisomal biogenesis factor 39)
- Sec61a1 (SEC61 translocon subunit alpha 1)
- Lonp2 (lon peptidase 2, peroxisomal)
- Tomm20 (translocase of outer mitochondrial membrane 20)
- Sec63 (SEC63 protein translocation regulator)
- Pex6 (peroxisomal biogenesis factor 6)
- Tram1 (translocation associated membrane protein 1)
- Samm50 (SAMM50 sorting and assembly machinery component)
- Tram2 (translocation associated membrane protein 2)
- Pex5l (peroxisomal biogenesis factor 5-like)
- Pex5 (peroxisomal biogenesis factor 5)
- Usp9x (ubiquitin specific peptidase 9, X-linked)
- Pam16 (presequence translocase associated motor 16)
- Sec61b (SEC61 translocon subunit beta)
- Timm17a (translocase of inner mitochondrial membrane 17A)
- Timm44 (translocase of inner mitochondrial membrane 44)
- Tram1l1 (translocation associated membrane protein 1-like 1)
- Pex2 (peroxisomal biogenesis factor 2)
- Hspa8 (heat shock protein family A (Hsp70) member 8)
- Timm17b (translocase of inner mitochondrial membrane 17b)
- Hspa4 (heat shock protein family A (Hsp70) member 4)
- Pex12 (peroxisomal biogenesis factor 12)
- Tomm40 (translocase of outer mitochondrial membrane 40)
- Pex14 (peroxisomal biogenesis factor 14)
- Srp54a (signal recognition particle 54A)
- Tomm34 (translocase of outer mitochondrial membrane 34)
- Sec61a2 (SEC61 translocon subunit alpha 2)
- Pex26 (peroxisomal biogenesis factor 26)
- Pex13 (peroxisomal biogenesis factor 13)
- Tomm40l (translocase of outer mitochondrial membrane 40 like)
- Tomm7 (translocase of outer mitochondrial membrane 7)
- Hsp90aa1 (heat shock protein 90 alpha family class A member 1)
- Pex10 (peroxisomal biogenesis factor 10)
- Grpel1 (GrpE-like 1, mitochondrial)
- Srp14l1 (signal recognition particle 14 like 1)
- Grpel2 (GrpE-like 2, mitochondrial)
- Srp14 (signal recognition particle 14)
- Tomm20l (translocase of outer mitochondrial membrane 20 like)
- Sec61g (Sec61 translocon subunit gamma)
- Timm21 (translocase of inner mitochondrial membrane 21)
- Romo1 (reactive oxygen species modulator 1)
- Sec61gl2 (Sec61 translocon subunit gamma like 2)
- Timm23 (translocase of inner mitochondrial membrane 23)
- Pex1 (peroxisomal biogenesis factor 1)
- Glp1r (glucagon-like peptide 1 receptor)
- Tomm70 (translocase of outer mitochondrial membrane 70)
- Sec62 (SEC62 preprotein translocation factor)
- Pex7 (peroxisomal biogenesis factor 7)
- Zfand2b (zinc finger AN1-type containing 2B)
- Timm50 (translocase of inner mitochondrial membrane 50)

GO term: intracellular protein transmembrane transport
The directed movement of proteins in a cell, from one side of a membrane to another by means of some agent such as a transporter or pore.
Identifier: GO:0065002
Synonyms: intracellular membrane translocation of a protein; intracellular protein membrane transport; intracellular protein transport across a membrane
Parent terms: is a intracellular protein transport; is a protein transmembrane transport
Child terms with annotated genes: SRP-dependent cotranslational protein targeting to membrane, translocation (11); protein import into peroxisome matrix, translocation (5); post-translational protein targeting to membrane, translocation (9); protein transmembrane import into intracellular organelle (39)
